Disease: primary hyperoxaluria
Species: Drosophila melanogaster
Database: Alliance of Genome Resources disease annotations
Description: A carbohydrate metabolic disorder characterized by impaired glyoxylate metabolism resulting in accumulation of oxalate throughout the body typically manifesting as kidney and bladder stones.
Identifier: DOID:2977
Synonyms: primary hyperoxalurias; primary oxalosis; primary oxaluria; primary oxalurias
Parent terms: is a carbohydrate metabolic disorder; is a Hyperoxaluria
Child terms with annotated genes: primary hyperoxaluria type 1 (1); primary hyperoxaluria type 2 (3)
Evidence codes: IEA electronic annotation

Associated genes (4):
- Agxt (Alanine-glyoxylate aminotransferase): implicated via orthology, IEA based on AGX1 (Sce)
- CG1236 (uncharacterized protein): implicated via orthology, IEA based on GRHPR (Hsa)
- CG31673 (uncharacterized protein): implicated via orthology, IEA based on GRHPR (Hsa)
- CG31674 (uncharacterized protein): implicated via orthology, IEA based on GRHPR (Hsa)
